Organism: Drosophila melanogaster
Source: Alliance of Genome Resources disease annotations
Evidence codes: IEA electronic annotation

Associated genes (1):
- betaTub56D (beta-Tubulin at 56D): implicated via orthology, IEA based on TUBB4B (Hsa), Tubb4b (Mmu)

Disease: Leber congenital amaurosis with early-onset deafness
A sensory system disease characterized by early-onset and severe photoreceptor and cochlear cell loss that has material basis in heterozygous mutation in the TUBB4B gene on chromosome 9q34.3.
Identifier: DOID:0112240
Synonyms: LCAEOD; TUBB4B-related condition; TUBB4B-RELATED DISORDERS
Parent terms: is a autosomal dominant disease; is a Leber congenital amaurosis
